Organism: Caenorhabditis elegans
Source: WormEnrichr library GO Biological Process 2018
Set type: genes annotated to a Gene Ontology biological process

Genes (9):
exc-9 exc-7 exc-1 exc-5 sma-1 let-653 exc-4 let-4 exc-6

Set: epithelial cell development (GO:0002064)
